Organism: Homo sapiens
Source: Enrichr library GeDiPNet 2023
Set type: genes associated with a disease
Resource: http://gedipnet.bicnirrh.res.in/

Genes (13):
- BBS5 (Bardet-Biedl syndrome 5)
- CEP290 (centrosomal protein 290)
- SLC26A2 (solute carrier family 26 member 2)
- DYNC2H1 (dynein cytoplasmic 2 heavy chain 1)
- WDR19 (WD repeat domain 19)
- TRAPPC3 (trafficking protein particle complex subunit 3)
- LRRCC1 (leucine rich repeat and coiled-coil centrosomal protein 1)
- BBS9 (Bardet-Biedl syndrome 9)
- TMEM67 (transmembrane protein 67)
- ARL13B (ARF like GTPase 13B)
- KIAA0586 (KIAA0586)
- TMEM231 (transmembrane protein 231)
- BBS2 (Bardet-Biedl syndrome 2)

Gene set: Diastrophic Dysplasia
